Relations of Homo sapiens MKRN2OS in curated interaction databases, through Pathway Commons

MKRN2OS interacts with TRIM25 (BioGRID) [PMID 29117863].